Organism: Homo sapiens
Source: Enrichr library Elsevier Pathway Collection
Set type: genes taking part in a curated pathway
Resource: http://www.transgene.ru/disease-pathways/

Genes (58):
- TRADD (TNFRSF1A associated via death domain)
- IFNG (interferon gamma)
- AKT1 (AKT serine/threonine kinase 1)
- TNFRSF25 (TNF receptor superfamily member 25)
- BAD (BCL2 associated agonist of cell death)
- CEACAM1 (CEA cell adhesion molecule 1)
- VTCN1 (V-set domain containing T cell activation inhibitor 1)
- CASP3 (caspase 3)
- BIRC5 (baculoviral IAP repeat containing 5)
- CD274 (CD274 molecule)
- PLCG2 (phospholipase C gamma 2)
- FAS (Fas cell surface death receptor)
- NFKBIA (NFKB inhibitor alpha)
- CD276 (CD276 molecule)
- CLEC4G (C-type lectin domain family 4 member G)
- DAXX (death domain associated protein)
- MAP3K7 (mitogen-activated protein kinase kinase kinase 7)
- LCK (LCK proto-oncogene, Src family tyrosine kinase)
- LAG3 (lymphocyte activating 3)
- CASP10 (caspase 10)
- CTLA4 (cytotoxic T-lymphocyte associated protein 4)
- CASP9 (caspase 9)
- ESR1 (estrogen receptor 1)
- CD80 (CD80 molecule)
- MAP2K7 (mitogen-activated protein kinase kinase 7)
- CASP8 (caspase 8)
- IKBKB (inhibitor of nuclear factor kappa B kinase subunit beta)
- PTPN11 (protein tyrosine phosphatase non-receptor type 11)
- PTK2B (protein tyrosine kinase 2 beta)
- NFATC2 (nuclear factor of activated T cells 2)
- PDCD1LG2 (programmed cell death 1 ligand 2)
- BCL2 (BCL2 apoptosis regulator)
- TRAF2 (TNF receptor associated factor 2)
- SIVA1 (SIVA1 apoptosis inducing factor)
- CASP2 (caspase 2)
- PDCD1 (programmed cell death 1)
- TNFRSF10A (TNF receptor superfamily member 10a)
- FYN (FYN proto-oncogene, Src family tyrosine kinase)
- MAP3K5 (mitogen-activated protein kinase kinase kinase 5)
- PTPN6 (protein tyrosine phosphatase non-receptor type 6)
- EBAG9 (estrogen receptor binding site associated antigen 9)
- CD86 (CD86 molecule)
- RIPK1 (receptor interacting serine/threonine kinase 1)
- PLCG1 (phospholipase C gamma 1)
- PIK3R1 (phosphoinositide-3-kinase regulatory subunit 1)
- CIITA (class II major histocompatibility complex transactivator)
- TNF (tumor necrosis factor)
- BTLA (B and T lymphocyte associated)
- ZAP70 (zeta chain of T cell receptor associated protein kinase 70)
- CD28 (CD28 molecule)
- FASLG (Fas ligand)
- TNFRSF1A (TNF receptor superfamily member 1A)
- GRB2 (growth factor receptor bound protein 2)
- FADD (Fas associated via death domain)
- TNFRSF10B (TNF receptor superfamily member 10b)
- PDPK1 (3-phosphoinositide dependent protein kinase 1)
- FOXP3 (forkhead box P3)
- PRKCQ (protein kinase C theta)

Gene set: Effector T-cell Inactivation in Cancer Immune Escape
